HOXD1 (homeobox D1)
Homo sapiens, ChEA3 tissue library, pancreas

Content: genes co-expressed with the factor in samples of this tissue

Co-expressed genes (300):
AC009336.19, HOXD4, HOXD3, SOX3, DBX1, HES5, UNCX, NEFL, NEUROD4, FAM181A, POU3F3, POU3F2, NCAN, NRARP, POU3F4, NHLH1, LRRC4B, VANGL2, PCDH19, GSX2, HOXC4, DPYSL5, HOXB1, SOX1, CRB2,
MSI1, HOXA4, SOX2, RFX4, IGDCC3, AC138647.1, CAMKV, IGFBP2, SOX21, IRF2BPL, RP11-364B14.3, GFRA1, HOXC5, TUBB2B, ELFN1, BCAM, CNTN2, C2orf69P3, CNTFR, FAM171A2, SAT1, PAX3, SEMA5B, FGFBP3, DMRT3,
MARCKS, HOXA5, HOXA1, FRZB, STMN4, ADGRB2, SLC6A5, NEUROG1, CELSR2, IGF2, TM9SF4, SALL1, RCOR2, ZMYM3, MEX3B, RPRM, NELL2, CPZ, HOXB2, PHF21B, HS6ST2, CBARP, LRRC73, CIMIP2B, CACNG7,
GDF3, LRCH2, GPC4, GPR50, SDK2, MPPED1, LLGL1, GOLGA2P10, MOXD1, BRSK1, GAREM2, LRAT, CDKN1C, GRHL3, CBLIF, OTP, NRXN3, ASXL1, NES, MAF, SP8, FZD9, NDNF, F8A2, RNF44,
HNRNPA0, GRIN3B, HOXB4, HES1, FGD1, FAM131B, TFAP2B, QKI, ZIC1, RP1-302G2.5, RHBDL3, PRR5-ARHGAP8, WNT6, NR2F6, MFGE8, TTYH3, CRISPLD1, NHLH2, LBX1, SCRT2, CRABP1, C2CD4C, NHLRC4, SPSB4, IER2,
SLC35A2, AC096582.8, PERP, GFRA3, CFAP77, SOX12, CYP4F27P, RP11-344E13.1, TPRX1P1, HAPLN2, PURG, BASP1, PRR35, CCNJL, PTPRS, UBE2R2, TLX3, CASKIN1, MEGF10, WDR86, PHOX2B, ESX1, RP11-433A19.2, MAP3K19, FAM219A,
AUTS2, PCDHB17P, RP11-145E5.5, KLHL13, FIGNL2, ARID3A, LHX5, SLIT1, RBM46, RP11-216N14.5, CADM3, GPM6B, KLF2P1, RP11-104C4.4, NPW, DYRK1B, VPS37D, SERPINF1, BTG2, P2RX3, CRYAA, RAD1P2, RAP2C, RP11-561C5.4, RP11-325K19.6,
RYR1, FZD2, SUPT5H, ZBTB5, GALNT16, TMEM47, SOX11, HM13, TMEM178A, PLPPR3, CTXN1, DRC1, CADM4, B4GALNT4, ANKRD63, NXN, FTH1P19, DUSP15, GSTA3, C1QL2, RP5-961K14.1, HES4, HES6, EGR1, PITX3,
TBX1, SLC10A4, FOXO1B, DNM1P50, WEE1, APC2, GPC2, PPP1R3B, BMP3, JPH3, TTYH1, AKT2, VIT, RARB, LL22NC03-24A12.9, ALKAL1, FSCN1, WSB1, SBK1, TGIF1, FNDC5, FAM43B, LRFN1, ZNF764, IGDCC4,
PDGFB, PROC, RP11-815I9.3, SKIDA1, OLFML2A, P3H4, FGF11, RP11-126O22.1, OR5M3, BRSK2, FAR2P4, C1QTNF12, MYCL, KDM6B, HMX3, SERTAD2, NXPH2, PPP1R2P4, CLIC6, PPP6R2P1, CLIC5, ARHGAP42P2, NFRKB, GALNT7, PSAP,
EMID1, HOXB3, KCNQ5, LRRN1, ISYNA1, NOTCH1, FBXO2, MERTK, ETS2, HAPLN3, PRRT4, PLD3, GNG3, PBXIP1, IER5L, GATA4, CARTPT, RP11-540D14.8, PAX2, WASF1, FREM2, HOXA3, TMEM190, EFS, SLC29A1,
HMX2, GNG13, SSC4D, EVX2, ZIC2, PLCL1, H3P4, MKRN4P, NACC2, ABHD17AP6, NLGN2, FAM53C, KIF25, HIC2, POM121L2, HS3ST6, DCX, VAX1, CECR2, DDX43, OR1F1, CEND1, JPT2, HOXC10, TEX15
